Basal ganglia gliosis
Homo sapiens, Human Phenotype Ontology gene annotations

Focal proliferation of glial cells in the basal ganglia.

Identifier: HP:0006999
Synonyms: Gliosis in the basal ganglia
Parent terms: is a Abnormal basal ganglia morphology; is a Gliosis

Genes with this phenotype in their diseases (11):
- ABCB7 (ATP binding cassette subfamily B member 7): X-linked sideroblastic anemia with ataxia (OMIM:301310, 1/1)
- ADAR (adenosine deaminase RNA specific): Familial infantile bilateral striatal necrosis (ORPHA:225154, frequent)
- FARS2 (phenylalanyl-tRNA synthetase 2, mitochondrial): combined oxidative phosphorylation defect type 14 (OMIM:614946, 1/1)
- LONP1 (lon peptidase 1, mitochondrial): Pyruvate dehydrogenase E1-alpha deficiency (ORPHA:79243, occasional)
- MT-ATP6 (mitochondrially encoded ATP synthase 6): Familial infantile bilateral striatal necrosis (ORPHA:225154, frequent)
- NUP54 (nucleoporin 54): Familial infantile bilateral striatal necrosis (ORPHA:225154, frequent)
- NUP62 (nucleoporin 62): Familial infantile bilateral striatal necrosis (ORPHA:225154, frequent)
- PDHA1 (pyruvate dehydrogenase E1 subunit alpha 1): Pyruvate dehydrogenase E1-alpha deficiency (ORPHA:79243, occasional)
- PRNP (prion protein (Kanno blood group)): Huntington disease-like 1 (OMIM:603218)
- SCO2 (synthesis of cytochrome C oxidase 2): cardioencephalomyopathy, fatal infantile, due to cytochrome c oxidase deficiency 1 (OMIM:604377, 1/1)
- VRK1 (VRK serine/threonine kinase 1): pontocerebellar hypoplasia type 1A (OMIM:607596)
